Therapeutic Target Database, literature-reported target

Drugs by highest clinical status
Investigative: NKY80 (inhibitor)

Function: Catalyzes the formation of the signaling molecule cAMP in response to G-protein signaling. Mediates signaling downstream of ADRB1. Regulates the increase of free cytosolic Ca(2+) in response to increased blood glucose levels and contributes to the regulation of Ca(2+)-dependent insulin secretion.
EC number: EC 4.6.1.1
Class: Phosphorus-oxygen lyase
Synonyms: Adenylyl cyclase 5; Adenylate cyclase type V; ATP pyrophosphate-lyase 5; AC5
Gene: ADCY5
Target: Adenylate cyclase type 5 (AC5)
